Organism: Mus musculus
Source: Mouse Genome Informatics, Mammalian Phenotype annotations of single-gene genotypes

Genes whose perturbation gives this phenotype (7):
- Spdef (SAM pointed domain containing ets transcription factor): Spdef<tm1.2Cle>/Spdef<tm1.2Cle> PMID:19549527
- Htr2a (5-hydroxytryptamine (serotonin) receptor 2A): Htr2a<tm1Rhn>/Htr2a<tm1Rhn> PMID:11960784
- Mex3a (mex3 RNA binding family member A): Mex3a<tm1.1(KOMP)Vlcg>/Mex3a<tm1.1(KOMP)Vlcg> PMID:32052574
- Yipf6 (Yip1 domain family, member 6): Yipf6<M1Btlr>/Y PMID:22802641; Yipf6<M1Btlr>/Yipf6<M1Btlr> PMID:22802641
- Cbfa2t2 (CBFA2/RUNX1 translocation partner 2): Cbfa2t2<tm1Swh>/Cbfa2t2<tm1Swh> PMID:16227606
- Myc (Myc proto-oncogene, bHLH transcription factor): Myc<tm1.1Itl>/Myc<tm1.1Itl> PMID:22826434
- Tvp23b (trans-golgi network vesicle protein 23B): Tvp23b<em3Eetr>/Tvp23b<em3Eetr> PMID:37339972

Phenotype: decreased Paneth cell number
fewer than normal numbers of the large secretory cells containing coarse granules found at the base of the crypts of Lieberkuhn in the small intestine
Identifier: MP:0013486
Synonyms: decreased Davidoff cell number; decreased Paneth granule cell number; reduced Davidoff cell number; reduced Paneth cell number; reduced Paneth granule cell number
Parent terms: is a abnormal Paneth cell number
